microRNA set: LL09NC01-254D11.1
Species: Homo sapiens
Database: miEAA, NPInter mature

microRNAs (1):
- hsa-miR-106a-3p
